microRNA set: positive regulation of toll-like receptor 4 signaling pathway
Species: Homo sapiens
Database: miEAA, miRPathDB GO Biological process mature

microRNAs (1):
hsa-miR-155-5p
